Organism: Homo sapiens
Source: MSigDB 2026.2.Hs, Human Phenotype Ontology

Members (6):
- GCDH (glutaryl-CoA dehydrogenase)
- OXCT1 (3-oxoacid CoA-transferase 1)
- SLC37A4 (solute carrier family 37 member 4)
- PHKG2 (phosphorylase kinase catalytic subunit gamma 2)
- COX6B1 (cytochrome c oxidase subunit 6B1)
- PHKA2 (phosphorylase kinase regulatory subunit alpha 2)

Gene list: HP_HYPERKETONEMIA
Hyperketonemia. An increase in the level of ketone bodies (acetoacetic acid, beta-hydroxybutyric acid, and acetone) in the blood. [PMID:27036365]
Exact source: HP:0410175
